Organism: Homo sapiens
Source: Enrichr library Rare Diseases GeneRIF ARCHS4 Predictions
Set type: genes associated with a disease
Resource: https://www.ncbi.nlm.nih.gov/gene/about-generif

Genes (200):
MAP2K2, PCNX3, FGFRL1, CDC42BPB, OTC, MMP15, AP1S1, NELFB, SEC16A, SMG5, SSH3, TAOK2, LSM14B, MGAT5, PRRC2A, WIZ, HNRNPL, VAV2, SEC61A1, PLCB3, NHSL3, BOK, SLC27A4, P4HB, ADCY6,
SLC4A2, TPD52L2, CLUH, OGDH, GRINA, EPS8L2, SURF4, CPSF1, EIF4G1, POPDC2, CAPN1, LONP1, SDF4, NFE2L1, PIEZO1, HDLBP, PRKCSH, PC, CENPB, SLC2A2, PYGB, ERF, KLC2, BAG6, CD151,
PLXNB2, ACTN4, PRPF19, CLPTM1, BSG, TMEM132A, ANKRD52, TBC1D9B, MAZ, CERS2, TRIM28, GNB2, HDGF, EIF4H, SHB, TMEM63B, SCRIB, CHPF, ZNF768, AGRN, GPAA1, SREBF1, ATP1A1, CDK16, SERPINC1,
ARHGAP35, DNAJC5, LRP5, TSPAN17, NOMO1, GNA11, CYP2D6, APH1A, AKT1S1, EPN1, MYO1C, GNB1, PLXNA1, MYL7, UBA1, PTPA, SLC39A7, KIAA2013, PALM2AKAP2, KNG1, STRN4, SZRD1, CYP2C9, SREBF2, FBXL6,
DVL1, FOXP4, SCAF1, DPYS, TTLL12, ZNF664, JUP, STARD10, CAPNS1, NKX2-5, ILRUN, ARHGEF16, AKT1, CDC42EP1, ADAM15, RAD23B, TSPAN9, UPF1, REPIN1, ORM2, MOGS, FBXL19, CRIP2, PTPN23, LSR,
TMEM184B, FAM168B, SBF1, NECTIN2, MTCH1, USP5, BCAR1, PRKACA, SLC38A10, PPDPF, KIF1C, ESRRA, MFN2, GANAB, PFKP, SACK1H, PCK2, CYP2J2, REEP6, POR, NACC1, PPP1R16A, INTS1, DAG1, UNC45B,
DLST, MYH6, LRRC59, PDXK, PPP1R13B, RAB1B, PPP1R26, AP3D1, INF2, GIPC1, ZFAND3, SLC2A4RG, INPPL1, MYH14, PKP3, ST14, ZDHHC5, SUPT5H, ATN1, CAMSAP3, KRT8, PSMD3, MGAT4B, HSD17B6, GSK3A,
NR2F6, SCAP, INHBC, LASP1, PIK3R2, ZC3H7B, TRAF7, LAMA5, FBXW5, DAPK3, IRAK1, ATP2A2, RUSF1, U2AF2, KHSRP, COL18A1, VARS1, CEP170B, EEF1A2, SLC25A10, ALDH4A1, DYNLL2, ISOC2, PGAP6, PON1

Gene set: Brown-Vialetto-Van laere syndrome
